DG(22:4(7Z,10Z,13Z,16Z)/20:4(5Z,8Z,11Z,14Z)/0:0)
Homo sapiens, Harmonizome dataset HMDB Metabolites of Enzymes

Link: http://www.hmdb.ca/metabolites/HMDB07692
Set type: metabolite
Association: protein-metabolite associations by manual literature curation
Measurement: association by literature curation

Genes (120):
CEL, CHN1, SGMS2, ROCK1, KSR2, PRKCI, PLPP3, PGS1, PLCB2, MOGAT2, VAV3, DGKA, RASGRP2, DGKH, ARHGAP45, RASGRP3, VAV1, DGAT2, STAC3, PRKCZ, PNPLA3, AKAP13, PLCG1, PRKCB, PLCD3,
PNPLA2, PNLIPRP2, RAPGEF2, LIPE, CDS1, PRKCH, DGKE, DEF8, PNLIPRP3, LIPC, PLCB4, MYO9A, SGMS1, KSR1, MOGAT1, PLCZ1, PLPP1, UNC13B, UNC13A, ARHGEF2, GAL3ST1, TRPC6, LIPG, PLCG2, RACGAP1,
CHN2, DGKQ, TRPC7, LPL, DGKB, PRKCA, AGK, TRPC3, ARAF, LIPF, DGAT1, PLPP2, MYO9B, RASSF5, PRKD2, PNPLA4, PLCH2, PLEKHM3, PLCB3, MOGAT3, PITPNM1, PLCB1, CHPT1, GMIP, PRKD1,
CDS2, ARHGAP29, RASGRP1, PNLIPRP1, PRKCQ, CDC42BPB, RASGRP4, VAV2, PLCD4, PLCH1, DGKI, RAF1, DGKZ, DAGLA, PDZD8, CDC42BPG, DGKD, AWAT2, PRKCG, PLEKHM1P1, PLCD1, CDIPT, DGAT2L6, TNS2, UNC13C,
SNTG1, STAC2, PLCE1, CDC42BPA, BRAF, PRKCE, ROCK2, AWAT1, STAC, PLEKHM1, RASSF1, PRKD3, DGKK, PNLIP, ARHGEF28, DGKG, PCYT1A, DAGLB, CIT, PRKCD
